Set: retina
Species: Danio rerio
Database: FishEnrichr library Anatomy GeneRIF Predicted zscore
Set type: genes predicted for the term from their co-expression with genes already linked to it

Genes (42):
- ascl1a (achaete-scute family bHLH transcription factor 1a)
- boc (BOC cell adhesion associated, oncogene regulated)
- cdh2 (cadherin 2, type 1, N-cadherin (neuronal))
- col4a6 (collagen, type IV, alpha 6)
- crb1 (crumbs cell polarity complex component 1)
- dla (deltaA)
- dld (deltaD)
- dmbx1a (diencephalon/mesencephalon homeobox 1a)
- elovl4b (ELOVL fatty acid elongase 4b)
- epha4a (eph receptor A4a)
- fabp7a (fatty acid binding protein 7, brain, a)
- fbn3 (fibrillin 3)
- gbx2 (gastrulation brain homeobox 2)
- gli1 (GLI family zinc finger 1)
- gli2a (GLI family zinc finger 2a)
- gli2b (GLI family zinc finger 2b)
- gnat2 (G protein subunit alpha transducin 2)
- greb1 (growth regulating estrogen receptor binding 1)
- kdm6ba (lysine demethylase 6Ba)
- kera (keratocan)
- lamb1a (laminin subunit beta 1a)
- meis1b (Meis homeobox 1 b)
- ndrg1b (N-myc downstream regulated 1b)
- notch3 (notch receptor 3)
- nr2e1 (nuclear receptor subfamily 2, group E, member 1)
- nr2f1a (nuclear receptor subfamily 2, group F, member 1a)
- otx2b (orthodenticle homeobox 2b)
- pax6a (paired box 6a)
- pax6b (paired box 6b)
- pitx2 (paired-like homeodomain 2)
- pou3f2b (POU class 3 homeobox 2b)
- prom1b (prominin 1 b)
- ptch2 (patched 2)
- rho (rhodopsin)
- six3b (SIX homeobox 3b)
- smo (smoothened, frizzled class receptor)
- sox2 (SRY-box transcription factor 2)
- tfap2a (transcription factor AP-2 alpha)
- vangl2 (VANGL planar cell polarity protein 2)
- vsx1 (visual system homeobox 1 homolog, chx10-like)
- vsx2 (visual system homeobox 2)
- yap1 (Yes1 associated transcriptional regulator)
